GO term: regulation of TOR signaling
Species: Dictyostelium discoideum
Database: Gene Ontology annotations
Description: Any process that modulates the frequency, rate or extent of TOR signaling.
Identifier: GO:0032006
Synonyms: regulation of target of rapamycin signaling pathway; regulation of target of rapamycin signalling pathway; regulation of TOR signaling pathway; regulation of TOR signalling pathway
Parent terms: is a regulation of intracellular signal transduction
Regulates: regulates TOR signaling
Child terms with annotated genes: negative regulation of TOR signaling (8); positive regulation of TOR signaling (20); regulation of TORC1 signaling (19); regulation of TORC2 signaling (6)
Aspect: biological process
Evidence codes: IEA electronic annotation

Genes annotated directly (1):
- DDB_G0274833 (hypothetical protein): involved in, IEA

Further genes annotated to more specific terms (28):
DDB_G0271288 sec13 DDB_G0277257 gskA DDB_G0291948 DDB_G0283567 DDB_G0267776 DDB_G0281111 DDB_G0272696 DDB_G0280947 wdr24 rapA DDB_G0288949 ragC mapbpip DG1105 DDB_G0304683 ragA DDB_G0280527 DDB_G0268820 DDB_G0292056 DDB_G0279099 DDB_G0279427 rheb DDB_G0276057
racE DDB_G0280247 rasC
